# G75798PH

Organism: Homo sapiens
Source: Enrichr library GlyGen Glycosylated Proteins 2022
Set type: proteins carrying a glycan
Resource: https://www.glygen.org/

Genes (9):
AFM, APOH, HP, HPX, ITIH4, KLK3, LRG1, SERPINA1, TF
